Carcinoma Ductal
Homo sapiens, miEAA, miRWalk Diseases mature

microRNAs (2):
hsa-miR-1258, hsa-miR-21-5p
